GO term: myosin phosphatase regulator activity
Species: Danio rerio
Database: Gene Ontology annotations
Description: Binds to and modulates of the activity of myosin phosphatase.
Identifier: GO:0017020
Parent terms: is a protein phosphatase regulator activity
Aspect: molecular function
Evidence codes: IBA biological aspect of ancestor

Genes annotated directly (3):
- ppp1r12a (protein phosphatase 1, regulatory subunit 12A): enables, IBA
- ppp1r16a (protein phosphatase 1, regulatory subunit 16A): enables, IBA
- zmp:0000001167 (zmp:0000001167): enables, IBA
